Disease: nephronophthisis 15
Species: Xenopus laevis
Database: Alliance of Genome Resources disease annotations
Description: A nephronophthisis that has material basis in homozygous or compound heterozygous mutation in the CEP164 gene on chromosome 11q.
Identifier: DOID:0111123
Synonyms: CEP164-RELATED CONDITION; NPHP15
Parent terms: is a nephronophthisis
Evidence codes: IEA electronic annotation

Associated genes (2):
- cep164.L (centrosomal protein 164kDa L homeolog): implicated via orthology, IEA based on CEP164 (Hsa)
- cep164.S (centrosomal protein 164kDa S homeolog): implicated via orthology, IEA based on CEP164 (Hsa)
